PCK2 (Homo sapiens): relations recorded in curated interaction databases

PCK2 interacts with ACAD9 (BioGRID) [PMID 32877691]; ACSF2 (BioGRID) [PMID 31536960]; AHNAK (IntAct/BioGRID) [PMID 28514442]; AHNAK2 (IntAct/BioGRID) [PMID 28514442, 33961781]; AIFM1 (BioGRID) [PMID 34079125]; ALAS1 (IntAct/BioGRID) [PMID 28514442, 33961781]; ANXA5 (BioGRID) [PMID 31536960]; APP (BioGRID) [PMID 21832049]; BBS2 (IntAct/BioGRID) [PMID 27173435]; BCAR1 (BioGRID) [PMID 33001583]; BCL2L14 (IntAct/BioGRID) [PMID 30833792]; BPIFA1 (IntAct/BioGRID) [PMID 28514442, 33961781]; BPIFB1 (IntAct/BioGRID) [PMID 28514442, 33961781]; CAPN7 (BioGRID) [PMID 35831314]; CBLL1 (IntAct/BioGRID) [PMID 36266428]; CCS (BioGRID) [PMID 31536960]; CDC34 (BioGRID) [PMID 29564676]; CFTR (IntAct) [PMID 36012204]; CLPP (BioGRID) [PMID 31056398]; COP1 (BioGRID) [PMID 37689310]; COQ2 (IntAct/BioGRID) [PMID 29128334]; CUL4A (BioGRID) [PMID 32235678]; CWC15 (IntAct/BioGRID) [PMID 26496610]; DMBT1 (IntAct/BioGRID) [PMID 28514442, 33961781]; EMC1 (BioGRID) [PMID 27342126].
PCK2 interacts with EMC2 (BioGRID) [PMID 27342126]; EP300 (BioGRID) [PMID 21988832]; FASTKD3 (IntAct) [PMID 20869947]; FBXW7 (BioGRID) [PMID 33658012]; GAP43 (IntAct/BioGRID) [PMID 28514442, 33961781]; GATD3 (BioGRID) [PMID 32877691]; GMPS (BioGRID) [PMID 31536960]; GNB2 (BioGRID) [PMID 37689310]; GSTO1 (BioGRID) [PMID 31536960]; HAPSTR1 (BioGRID) [PMID 33660365]; HDAC2 (BioGRID) [PMID 30737378]; HNF4A (BIND) [PMID 14988562]; HSCB (IntAct/BioGRID) [PMID 28380382]; HSD17B7 (BioGRID) [PMID 31536960]; HSPD1 (IntAct/BioGRID) [PMID 26496610, 29568061]; HSPE1 (BioGRID) [PMID 26344197]; IGHA1 (IntAct) [PMID 28514442]; IGHA2 (IntAct) [PMID 28514442]; IMMP1L (IntAct/BioGRID) [PMID 31617661]; IMMP2L (IntAct/BioGRID) [PMID 31617661]; KIF14 (BioGRID) [PMID 31586073]; LACRT (IntAct/BioGRID) [PMID 28514442, 33961781]; LMBR1L (BioGRID) [PMID 31073040]; LONP1 (BioGRID) [PMID 33961781]; LRRK2 (IntAct) [PMID 31046837].
PCK2 interacts with MUC13 (IntAct/BioGRID) [PMID 26496610]; MUC5B (IntAct/BioGRID) [PMID 28514442, 33961781]; MYC (BioGRID) [PMID 29467282]; NAXE (BioGRID) [PMID 31536960]; NDUFS6 (IntAct/BioGRID) [PMID 28514442, 33961781]; NHLRC2 (BioGRID) [PMID 30397336]; NONO (BioGRID) [PMID 31815296]; NR2C2 (BioGRID) [PMID 30463901]; NR3C1 (BioGRID) [PMID 31182584]; NT5C3A (IntAct/BioGRID) [PMID 30833792]; NTRK1 (BioGRID) [PMID 25921289]; NUP35 (BioGRID) [PMID 32344865]; P2RY6 (IntAct/BioGRID) [PMID 30833792]; PAFAH1B1 (BioGRID) [PMID 37689310]; PAG1 (IntAct/BioGRID) [PMID 28514442]; PCK1 (IntAct/BioGRID) [PMID 28514442, 33961781]; PDHA1 (BioGRID) [PMID 34079125]; PGRMC1 (BioGRID) [PMID 31067491]; PIGR (IntAct/BioGRID) [PMID 28514442]; PINK1 (BioGRID) [PMID 31300519]; PLPBP (IntAct/BioGRID) [PMID 26496610]; PMPCB (BioGRID) [PMID 31536960]; PPA1 (BioGRID) [PMID 31536960]; PPIA (BioGRID) [PMID 26344197, 28514442, 33961781]; PPIB (BioGRID) [PMID 28514442, 33961781].
PCK2 interacts with PRCC (IntAct/BioGRID) [PMID 26496610]; PRKCE (IntAct/BioGRID) [PMID 31980649]; PRKCG (IntAct/BioGRID) [PMID 31980649]; PRKN (BioGRID) [PMID 35509820]; PRNP (BioGRID) [PMID 36543142]; RAF1 (BioGRID) [PMID 36244648]; RBM12 (BioGRID) [PMID 35831314]; RCOR3 (IntAct/BioGRID) [PMID 28514442, 33961781]; RMC1 (IntAct/BioGRID) [PMID 33144569]; SIRT4 (IntAct) [PMID 25525879]; SMAD3 (IntAct/BioGRID) [PMID 21988832]; SPHK1 (IntAct) [PMID 25216046]; SUFU (IntAct/BioGRID) [PMID 28514442, 33961781]; TES (BioGRID) [PMID 28378594]; TLE2 (BioGRID) [PMID 37689310]; TOMM20 (IntAct/BioGRID) [PMID 29568061]; TRAP1 (BioGRID) [PMID 34079125]; TRIM28 (BioGRID) [PMID 29955894]; TRIM67 (BioGRID) [PMID 36215168]; TSG101 (IntAct/BioGRID) [PMID 26496610]; UBE2L3 (BioGRID) [PMID 26344197]; USP11 (BioGRID) [PMID 33567341]; WDR5 (BioGRID) [PMID 33022573]; ZG16B (IntAct/BioGRID) [PMID 28514442, 33961781]; ZMYM2 (IntAct/BioGRID) [PMID 28514442, 33961781].
PCK2 interacts with ZMYM3 (IntAct/BioGRID) [PMID 28514442, 33961781]; ZMYM4 (IntAct/BioGRID) [PMID 28514442, 33961781]; ZRANB1 (BioGRID) [PMID 35944360].